Organism: Homo sapiens
Source: Harmonizome dataset Pathway Commons Protein-Protein Interactions
Set type: interacting protein
Association: protein-protein associations from low-throughput or high-throughput protein-protein interaction data
Measurement: association by data aggregation

Genes (8):
- COPS5 (COP9 signalosome subunit 5)
- CXCR1 (C-X-C motif chemokine receptor 1)
- CXCR2 (C-X-C motif chemokine receptor 2)
- DPP4 (dipeptidyl peptidase 4)
- EPS8 (EGFR pathway substrate 8, signaling adaptor)
- PIK3R1 (phosphoinositide-3-kinase regulatory subunit 1)
- PIK3R5 (phosphoinositide-3-kinase regulatory subunit 5)
- PLG (plasminogen)

Set: CXCL2
chemokine (C-X-C motif) ligand 2. This antimicrobial gene is part of a chemokine superfamily that encodes secreted proteins involved in immunoregulatory and inflammatory processes. The superfamily is divided into four subfamilies based on the arrangement of the N-terminal cysteine residues of the mature peptide. This chemokine, a member of the CXC subfamily, is expressed at sites of inflammation and may suppress hematopoietic progenitor cell proliferation. [provided by RefSeq, Sep 2014] (NCBI Entrez Gene Database, 2920)
Link: http://www.ncbi.nlm.nih.gov/gene/2920
